# abnormal airway basal cell morphology

Organism: Mus musculus (genes given as human orthologs)
Source: Harmonizome dataset MPO Gene-Phenotype Associations
Set type: phenotype
Association: gene-phenotype associations from phenotyping studies of knockout mice
Measurement: association by various assays depending on phenotype

any structural anomaly of a long-lived multipotent stem cell of the pseudostratified airway epithelium which is restricted to the tracheal epithelium in mice; airway BCs have been shown to be capable of self renewal, give rise to secretory (Clara) cells and ciliated cells, and play important roles both in epithelial homeostasis and in pathological airway remodeling (Mammalian Phenotype Ontology, MP_0011113)

Genes (1):
CHRNA7

Link: http://www.informatics.jax.org/searches/Phat.cgi?id=MP:0011113
